# Phonophobia

Organism: Homo sapiens
Source: Human Phenotype Ontology gene annotations

An abnormally heightened sensitivity to loud sounds.

Genes with this phenotype in their diseases (26):
- BAZ1B (bromodomain adjacent to zinc finger domain 1B): Williams syndrome (ORPHA:904, very frequent)
- BUD23 (BUD23 rRNA methyltransferase and ribosome maturation factor): Williams syndrome (ORPHA:904, very frequent)
- CLIP2 (CAP-Gly domain containing linker protein 2): Williams syndrome (ORPHA:904, very frequent)
- CREBBP (CREB binding lysine acetyltransferase): Rubinstein-Taybi syndrome due to CREBBP mutations (OMIM:180849)
- DNAJC30 (DnaJ heat shock protein family (Hsp40) member C30): Williams syndrome (ORPHA:904, very frequent)
- EDNRA (endothelin receptor type A): migraine (OMIM:157300)
- EIF4H (eukaryotic translation initiation factor 4H): Williams syndrome (ORPHA:904, very frequent)
- ELN (elastin): Williams syndrome (ORPHA:904, very frequent); Williams-Beuren syndrome (OMIM:194050, frequent)
- EP300 (EP300 lysine acetyltransferase): Rubinstein-Taybi syndrome due to CREBBP mutations (OMIM:180849)
- ESR1 (estrogen receptor 1): migraine (OMIM:157300)
- FKBP6 (FKBP prolyl isomerase family member 6 (inactive)): Williams syndrome (ORPHA:904, very frequent)
- GTF2I (general transcription factor IIi): Williams syndrome (ORPHA:904, very frequent)
- GTF2IRD1 (GTF2I repeat domain containing 1): Williams syndrome (ORPHA:904, very frequent)
- GTF2IRD2 (GTF2I repeat domain containing 2): Williams syndrome (ORPHA:904, very frequent)
- LIMK1 (LIM domain kinase 1): Williams syndrome (ORPHA:904, very frequent)
- METTL27 (methyltransferase like 27): Williams syndrome (ORPHA:904, very frequent)
- MLXIPL (MLX interacting protein like): Williams-Beuren syndrome (OMIM:194050, frequent)
- NCF1 (neutrophil cytosolic factor 1): Williams syndrome (ORPHA:904, very frequent)
- RFC2 (replication factor C subunit 2): Williams syndrome (ORPHA:904, very frequent)
- SCN1A (sodium voltage-gated channel alpha subunit 1): migraine, familial hemiplegic, 3 (OMIM:609634, 16/17)
- SLC1A3 (solute carrier family 1 member 3): episodic ataxia type 6 (OMIM:612656); Episodic ataxia type 6 (ORPHA:209967, frequent)
- STX1A (syntaxin 1A): Williams syndrome (ORPHA:904, very frequent)
- TBL2 (transducin beta like 2): Williams syndrome (ORPHA:904, very frequent)
- TMEM270 (transmembrane protein 270): Williams syndrome (ORPHA:904, very frequent)
- TNF (tumor necrosis factor): migraine (OMIM:157300)
- VPS37D (VPS37D subunit of ESCRT-I): Williams syndrome (ORPHA:904, very frequent)

Identifier: HP:0002183
Synonyms: Fear of loud sounds
Parent terms: is a Auditory hypersensitivity
